# GPI-anchor transamidase activity

Organism: Gallus gallus
Source: Gene Ontology annotations
Aspect: molecular function
Evidence codes: IEA electronic annotation

Catalysis of the formation of the linkage between a protein and a glycosylphosphatidylinositol anchor. The reaction probably occurs by subjecting a peptide bond to nucleophilic attack by the amino group of ethanolamine-GPI, transferring the protein from a signal peptide to the GPI anchor.

Genes annotated directly (1):
- PIGK (phosphatidylinositol glycan anchor biosynthesis class K): enables, IEA

Identifier: GO:0003923
Parent terms: is a cysteine-type endopeptidase activity; is a transferase activity, transferring nitrogenous groups
